Organism: Xenopus laevis
Source: Alliance of Genome Resources disease annotations
Evidence codes: IEA electronic annotation

Associated genes (2):
- spink2.L (serine peptidase inhibitor Kazal type 2 L homeolog): implicated via orthology, IEA based on SPINK2 (Hsa)
- spink2.S (serine peptidase inhibitor Kazal type 2 S homeolog): implicated via orthology, IEA based on SPINK2 (Hsa)

Disease: spermatogenic failure 29
A spermatogenic failure characterized by nonobstructive azoospermia or oligozoospermia, immotile sperm, and sperm acrosome and head-neck junction abnormalities that has material basis in homozygous or compound geterozygous mutation in the SPINK2 gene on chromosome 4q12.
Identifier: DOID:0111930
Synonyms: SPGF29
Parent terms: is a autosomal recessive disease; is a spermatogenic failure
